CAMKK-AMPK signaling cascade
Mus musculus, Gene Ontology annotations

The series of molecular signals in which calmodulin-dependent protein kinase activity enabled by a CAMKK directly activates an AMPK. The cascade begins with calmodulin binding calcium which in turn binds CAMKK enabling its calmodulin-dependent protein kinase activity. The cascade ends with AMP-activated protein kinase activity.

Identifier: GO:0061762
Parent terms: is a calcium-mediated signaling
Aspect: biological process
Evidence codes: IBA biological aspect of ancestor; IEA electronic annotation; IMP mutant phenotype; ISO sequence orthology

Genes annotated directly (9):
- Kcnj11 (potassium inwardly rectifying channel, subfamily J, member 11): acts upstream of or within, IMP PMID:24498880 | involved in, IEA
- Igtp (interferon gamma induced GTPase): involved in, ISO
- Cp (ceruloplasmin): acts upstream of or within, IMP PMID:36261001
- Irgm1 (immunity-related GTPase family M member 1): involved in, ISO
- Irgm2 (immunity-related GTPase family M member 2): involved in, ISO
- Camkk2 (calcium/calmodulin-dependent protein kinase kinase 2, beta): involved in, IBA; IEA; ISO
- Zmpste24 (zinc metallopeptidase, STE24): acts upstream of or within, IMP PMID:18443001
- Kcnj8 (potassium inwardly-rectifying channel, subfamily J, member 8): acts upstream of or within, IMP PMID:24498880 | involved in, IEA
- Prkaa1 (protein kinase, AMP-activated, alpha 1 catalytic subunit): involved in, IEA; ISO
